Organism: Homo sapiens
Source: KEA3, The Kinase Library library
Content: substrates predicted from peptide-array kinase motifs

Predicted substrates (70):
- ARHGAP35 (Rho GTPase activating protein 35)
- TRIOBP (TRIO and F-actin binding protein)
- DLG2 (discs large MAGUK scaffold protein 2)
- ACLY (ATP citrate lyase)
- STK4 (serine/threonine kinase 4)
- RIPK1 (receptor interacting serine/threonine kinase 1)
- PALS1 (protein associated with LIN7 1, MAGUK p55 family member)
- TRPC6 (transient receptor potential cation channel subfamily C member 6)
- KMT5A (lysine methyltransferase 5A)
- CD22 (CD22 molecule)
- TIGIT (T cell immunoreceptor with Ig and ITIM domains)
- SYNCRIP (synaptotagmin binding cytoplasmic RNA interacting protein)
- CNOT9 (CCR4-NOT transcription complex subunit 9)
- THEMIS2 (thymocyte selection associated family member 2)
- IRS1 (insulin receptor substrate 1)
- PDGFRA (platelet derived growth factor receptor alpha)
- DLG1 (discs large MAGUK scaffold protein 1)
- GDI2 (GDP dissociation inhibitor 2)
- FLT3 (fms related receptor tyrosine kinase 3)
- HNRNPR (heterogeneous nuclear ribonucleoprotein R)
- TLK2 (tousled like kinase 2)
- LAMTOR1 (late endosomal/lysosomal adaptor, MAPK and MTOR activator 1)
- LPP (LIM domain containing preferred translocation partner in lipoma)
- MND1 (meiotic nuclear divisions 1)
- PM20D2 (peptidase M20 domain containing 2)
- MKI67 (marker of proliferation Ki-67)
- KCTD12 (potassium channel tetramerization domain containing 12)
- EPPK1 (epiplakin 1)
- CSF2RB (colony stimulating factor 2 receptor subunit beta)
- EIF1 (eukaryotic translation initiation factor 1)
- AP2B1 (adaptor related protein complex 2 subunit beta 1)
- PDGFRB (platelet derived growth factor receptor beta)
- IRS2 (insulin receptor substrate 2)
- DMTN (dematin actin binding protein)
- IRS4 (insulin receptor substrate 4)
- ANXA2 (annexin A2)
- ARHGEF40 (Rho guanine nucleotide exchange factor 40)
- ATXN1 (ataxin 1)
- JAK3 (Janus kinase 3)
- MPP7 (MAGUK p55 scaffold protein 7)
- SEC14L2 (SEC14 like lipid binding 2)
- PARD3 (par-3 family cell polarity regulator)
- KIT (KIT proto-oncogene, receptor tyrosine kinase)
- DDX41 (DEAD-box helicase 41)
- EIF1B (eukaryotic translation initiation factor 1B)
- SH2D2A (SH2 domain containing 2A)
- DLG3 (discs large MAGUK scaffold protein 3)
- KCNN1 (potassium calcium-activated channel subfamily N member 1)
- IFNAR1 (interferon alpha and beta receptor subunit 1)
- ZFYVE16 (zinc finger FYVE-type containing 16)
- ARHGAP30 (Rho GTPase activating protein 30)
- UBAP2L (ubiquitin associated protein 2 like)
- NTRK1 (neurotrophic receptor tyrosine kinase 1)
- SEC14L3 (SEC14 like lipid binding 3)
- PTK2B (protein tyrosine kinase 2 beta)
- LAX1 (lymphocyte transmembrane adaptor 1)
- LPXN (leupaxin)
- TUT7 (terminal uridylyl transferase 7)
- PTK2 (protein tyrosine kinase 2)
- ALOX5 (arachidonate 5-lipoxygenase)
- MELK (maternal embryonic leucine zipper kinase)
- PLEKHA6 (pleckstrin homology domain containing A6)
- ARAF (A-Raf proto-oncogene, serine/threonine kinase)
- PTPN11 (protein tyrosine phosphatase non-receptor type 11)
- SH2D1B (SH2 domain containing 1B)
- DDR2 (discoidin domain receptor tyrosine kinase 2)
- JAK2 (Janus kinase 2)
- KDR (kinase insert domain receptor)
- TLK1 (tousled like kinase 1)
- SLAMF6 (SLAM family member 6)

Kinase: FGFR1 (fibroblast growth factor receptor 1)
